# HIVEP1 (HIVEP zinc finger 1)

Organism: Homo sapiens
Source: ChEA3 tissue library, colon
Content: genes co-expressed with the factor in samples of this tissue

Co-expressed genes (300):
EP300 HIVEP2 NCOA3 ATXN7 MTCYBP3 UTRN SETD2 MTRNR2L6 DOCK10 TET2 ZSWIM6 KLF3P1 AHR KMT2E KMT2C DENND4A JMJD1C CAP2P1 EPG5 RP11-274B21.1 NIPBL FNIP2 BRD10 WDR7 ZEB2
AFF4 ETV6 PRRC2C ZNF331 AKAP13 MTRNR2L8 QRSL1P3 NANOGP4 BOD1L1 GPRIN3 NONOP2 WNK1 USF3 LDLRAD4 KAT6B CHD9 EIF4G3 RP11-272L13.4 CCDC88A GPR183 RC3H1 ASH1L NOTCH2NLA SIPA1L1 MTRNR2L11
NR4A3 RPS26P21 DISC1 SFMBT2 NCOA2 INO80D TMPPE HIPK2 RP11-277I20.3 HERC1 CD80 TUT7 LATS1 RP11-254B13.4 PRDM2 KMT2A RPS3P2 NFKB1 NAP1L4P1 ITSN2 FAM193A ZMIZ1 MTRNR2L1 PHACTR2 HELZ
ZFC3H1 FCF1P5 ZC3H12C PHACTR1 FCER1A RP11-571F15.2 MPEG1 SERPINB9 HIPK1 VPS13C ATF7IP ATXN2 ZNF609 AC010733.5 BPTF NR4A2 PRDM1 LRRFIP1 CCL3L1 MACF1 PLXDC2 DMXL1 SCN4B MYCBP2 ZNF407
DICER1 RP11-34E5.4 PSMD8P1 MRPL37P1 TBC1D9 RPL32P1 SYNJ1 RFX7 MAML2 ZNF415P1 DSE MTND1P11 NAV1 ARHGAP21 ANKRD12 PEAK1 ERC1 PLEKHM3 FOSL2 IFNK ERCC6 RP11-638I2.10 BMP2K ITGA4 MTRNR2L12
OCLM CREBBP WDFY3 OR52J1P TNRC6B LYST DNAJC13 ELK4 RAPGEF2 RP11-10L12.2 RP11-16E23.4 SPDYE21 TET3 RP11-575G13.2 RPS2P44 AKAP11 CIITA EEA1 XYLT1 FLT3 CLEC4F HTR1DP1 ABCA1 BRAF KAT6A
GCNT1P3 BACH1 SPDYE16 PRKCA TRIO UBN2 CH17-8C20.5 OR4A14P GAB2 RP13-228J13.8 SCAF11 MTRNR2L10 REL CCL22 ZNF652 ANKRD50 KCTD9P1 SKIL RPS16P5 DNAJC19P5 MARK2P8 MAP3K2 PBRM1 RASGEF1B GATAD2B
XRN1 VPS13D ARID4A JARID2 RP5-1041C10.3 EIF4EP1 SH2B3 RP11-631M6.3 C17orf107 PHACTR2P1 MTRNR2L3 BAZ2B WDR26 CD83 TMEM131 NPIPB9 SPDYE2 SMG1 PDLIM1P4 PUS10 RUFY3 EDEM1 BRWD3 APC SLC8A1
CBL EEIG2 OR5B21 NR3C1 RP11-404O13.4 AC124914.3 ZNF460 SMCR8 RP11-193I22.2 RP11-470B22.1 AFF1 C9orf72 TAF9BP1 SECISBP2L NPIPB4 SETX ZBED6 KDM6A ZFYVE26 FMN1 NCOR1 AKAP9 CH17-472G23.4 RSF1 GCNT7
CLASP1 MBNL1 FGD6 KDM6B YBX1P8 RP11-157K17.5 TP53BP2 C5orf58 ERBIN RAPH1 ATP10D BICRAL GRK3 CEP350 SOS1 SMARCA2 RP11-792A8.3 NBPF10 HLA-DPA2 BLTP1 ASXL2 AC013264.1 ZNF217 ARFGEF1 GSK3B
TNKS2 UBR4 TRIP12 ATAD2B PIKFYVE KLHL6 SGK1 ETV3 IL1B LRRC18 N4BP2 OR7E100P HLA-DRB4 ATP2B1 SPG11 AAK1 APAF1 HEATR5B RNF111 AC092881.1 NAV3 SEC24B OLR1 SON ZNF141
TENM4 NBPF19 USP24 SMG1P4 ANKRD17 RREB1 BIRC6 BLTP3B STK17B CCSER2 AC068491.3 PIK3CG DMXL2 NOTCH2 ATP8B4 TRPC5 DIAPH2 C10orf71 UVRAG BMPR2 ZNF134 PRMT9 ARHGAP31 MTND5P2 ZNF267
